esophageal ulcer
Mus musculus, Mouse Genome Informatics, Mammalian Phenotype annotations of single-gene genotypes

a lesion on the mucosal surface of the esophagus, usually produced by the sloughing of inflammatory necrotic tissue

Identifier: MP:0004547
Synonyms: oesophageal ulcer
Parent terms: is a abnormal esophagus morphology

Genes whose perturbation gives this phenotype (1):
- Plg (plasminogen): Plg<tm1Jld>/Plg<tm1Jld> PMID:8929539
